Compound: 1009820-21-6
Species: Homo sapiens
Database: DSigDB
Evidence: ChEMBL activity

Targets (1):
- CSNK2A1 (casein kinase 2 alpha 1)
